Organism: Homo sapiens
Source: miEAA, NPInter mature

microRNAs (66):
hsa-miR-597-5p, hsa-miR-302b-3p, hsa-miR-518c-3p, hsa-miR-200c-3p, hsa-miR-3156-5p, hsa-miR-520h, hsa-miR-99a-3p, hsa-miR-548g-3p, hsa-miR-302a-3p, hsa-miR-1283, hsa-miR-148a-3p, hsa-miR-586, hsa-miR-217-5p, hsa-miR-17-3p, hsa-miR-628-3p, hsa-miR-30c-2-3p, hsa-miR-200b-3p, hsa-miR-142-3p, hsa-miR-25-3p, hsa-miR-20b-3p, hsa-miR-9-3p, hsa-miR-367-3p, hsa-miR-20a-3p, hsa-miR-137-3p, hsa-miR-518f-3p,
hsa-miR-92b-3p, hsa-miR-429, hsa-miR-548m, hsa-miR-1245a, hsa-miR-34c-3p, hsa-miR-99b-3p, hsa-miR-625-3p, hsa-miR-485-3p, hsa-miR-374a-3p, hsa-miR-3163, hsa-miR-548t-5p, hsa-miR-668-3p, hsa-miR-363-3p, hsa-miR-130b-3p, hsa-miR-30c-1-3p, hsa-miR-129-1-3p, hsa-miR-320a-3p, hsa-miR-106a-3p, hsa-miR-302d-3p, hsa-miR-33b-3p, hsa-miR-92a-1-5p, hsa-miR-526b-3p, hsa-miR-520g-3p, hsa-miR-568, hsa-miR-106b-3p,
hsa-miR-584-5p, hsa-miR-93-3p, hsa-miR-223-3p, hsa-miR-519d-3p, hsa-miR-340-3p, hsa-miR-320b, hsa-miR-409-3p, hsa-miR-3192-5p, hsa-miR-320c, hsa-miR-135b-3p, hsa-miR-32-3p, hsa-miR-135a-5p, hsa-miR-1976, hsa-miR-33a-3p, hsa-miR-374b-3p, hsa-miR-320d

microRNA set: NPC1
